Organism: Mus musculus
Source: Alliance of Genome Resources disease annotations
Evidence codes: IEA electronic annotation

Associated genes (1):
- Ttbk2 (tau tubulin kinase 2): implicated via orthology, IEA based on TTBK2 (Hsa)

Disease: spinocerebellar ataxia 11
An autosomal dominant cerebellar ataxia that is characterized by ataxia, nystagmus, pyramidal abnormalities and peripheral neuropathy, has material basis in mutation in the TTBK2 gene.
Identifier: DOID:0050961
Synonyms: SCA11; spinocerebellar ataxia type 11; TTBK2-related condition
Parent terms: is a autosomal dominant cerebellar ataxia
